Gene set: trex1
Organism: Homo sapiens
Source: Harmonizome dataset GeneRIF Biological Term Annotations
Set type: biological term
Association: gene-biological term associations from literature-supported statements describing functions of genes
Measurement: association by literature curation
three prime repair exonuclease 1. This gene encodes a nuclear protein with 3' exonuclease activity. The encoded protein may play a role in DNA repair and serve as a proofreading function for DNA polymerase. Mutations in this gene result in Aicardi-Goutieres syndrome, chilblain lupus, Cree encephalitis, and other diseases of the immune system. Alternative splicing results in multiple transcript variants. [provided by RefSeq, Sep 2012] (NCBI Entrez Gene Database, 11277)

Genes (3):
- PARP1 (poly(ADP-ribose) polymerase 1)
- HAUS7 (HAUS augmin like complex subunit 7)
- TREX1 (three prime repair exonuclease 1)
